PMC7918644-LSA-2020-00974 TableS2.xlsx-5 SAd2 BD D-GATA3 GATA3
Homo sapiens, Enrichr library Rummagene transcription factors

Study: PMC7918644
Set type: gene sets mined from supplementary tables of open-access papers
Resource: https://rummagene.com/

Genes (221):
ACADL, ACO1, ACTC1, ACTG2, ADAMTS2, ADAMTS8, ADCY1, AGL, AHNAK, ALOX5, AMOTL2, ANG, ANGPTL4, ANXA3, APLNR, AQP3, ARHGAP18, ARID5B, ARL4D, ARSJ, ASRGL1, ATP8A1, BAHCC1, BAMBI, BARX1,
BEND4, BHLHE40, CABLES1, CACNA1G, CACNA2D2, CCDC74A, CCDC74B, CCDC92, CCL18, CCL3, CCL3L1, CCL3L3, CD38, CHST2, CLEC4D, COL9A2, COLEC12, CPXM2, CRHBP, CRISPLD2, CRYM, CXCR4, DDIT4L, DEPDC7, DEPP1,
DLX1, DLX2, DMRTA2, DOCK2, DUSP2, EDN1, EEIG2, EFHD1, EFNA1, EGR2, EGR3, ELOVL3, ENC1, EPHB1, EPHX4, EVX1, FAAH, FGF16, FNDC5, FOSB, FRMD6, FURIN, GATA2, GATA4, GDPD5,
GPER1, GPRC5C, GPX2, GREM2, GRHL3, GRK5, GRM2, GSTA1, GSTA2, GSTA3, GSTA5, GSTM3, HABP4, HAPLN1, HDAC9, HIVEP1, HOXD1, HPGD, IER5, IGF1, IL6R, IL6ST, IRAG1, IRX6, ITGA9,
ITLN1, ITLN2, ITM2C, ITPKB, KALRN, KANK3, KANK4, KCNK13, KLF4, KLHDC8A, KLRB1, KLRG2, KYNU, LAD1, LCP1, LDLRAP1, LPL, LRP4, LYST, MAN1C1, MANEA, MBP, MICOS10-NBL1, MID2, MPV17L,
MS4A6A, MS4A6E, MSX1, MSX2, MT1X, MT2A, MYBL2, NALF2, NANOS3, NBL1, NGEF, NR4A1, NTS, OVOL2, PCP4L1, PCSK1N, PDE10A, PDE8A, PDK4, PDPN, PDZRN3, PEG10, PHKA1, PLBD1, PLPP4,
POSTN, PPM1H, PRKAR2B, PRKD1, PRLR, PRPH, PRSS12, PRTG, PSEN2, PSTPIP2, PTPRU, PWWP3B, PYCARD, RAB20, RAB31, RBM24, RHOB, RNASE4, RRP9, RTN4RL1, RUNX3, SCPEP1, SDC2, SERTAD1, SFRP2,
SGCG, SGK1, SHB, SIDT2, SIX6, SLC16A4, SLC43A1, SLC49A3, SLC7A3, SLC7A8, SLCO2A1, SLFN5, SMAD6, SMAD9, SMAGP, SNX10, SOSTDC1, SOX15, SOX17, SPRY4, ST6GAL1, ST8SIA6, STON2, SYNDIG1, SYTL5,
TAC3, TBX3, TFAP2C, TFCP2L1, TMCC3, TMEM139, TMEM150C, TMEM154, TMPRSS11E, TNFRSF11A, TRIML2, TRMT9B, TRPC5, TRPC6, TUFT1, VASH1, VSTM2B, WNT2, WNT5B, YPEL2, ZHX2
